# secretory granule organization

Organism: Canis lupus familiaris
Source: Gene Ontology annotations
Aspect: biological process
Evidence codes: IEA electronic annotation

A process that is carried out at the cellular level which results in the assembly, arrangement of constituent parts, or disassembly of a secretory granule. A secretory granule is a small subcellular vesicle, surrounded by a membrane, that is formed from the Golgi apparatus and contains a highly concentrated protein destined for secretion.

Genes annotated directly (1):
- SRGN (serglycin): involved in, IEA

Further genes annotated to more specific terms (25):
SLC9A8, CHN2, CFAP65, ZPBP, ACTL7A, ZPBP2, LOC119881789, ACTL9, AGFG1, SPPL2C, PVR, PTPRN, PLN, NECTIN2, TMPRSS12, GARIN1A, ABCA1, SOX30, VPS33B, AGFG2, SPACA1, SLC35D3, DTNBP1, CCDC136, ACRBP

Identifier: GO:0033363
Synonyms: secretory granule organisation
Parent terms: is a vesicle organization; part of endomembrane system organization
Child terms with annotated genes: acrosome assembly (20); mast cell secretory granule organization (1); T cell secretory granule organization (1); platelet dense granule organization (3); secretory granule maturation (1); platelet alpha granule organization (1)
